Organism: Mus musculus
Source: MSigDB 2026.2.Mm, GO biological process

Members (27):
Fxyd2 Slc12a1 Mir29b-1 Mir9-3 Mir29c Mir30b Xrcc5 Mir29b-2 Mir100 Mir137 Mir9-1 Akr1b1 Pck1 Xrcc6 Mir434 Mir99a Fbp1 Letm1 Trpv4 Slc25a23 Mir204 Efhd1 Akt1 Mir9-2 Mir451a
Micu1 Mir7b

Gene list: GOBP_HYPEROSMOTIC_SALINITY_RESPONSE
hyperosmotic salinity response
Exact source: GO:0042538
